malabsorption
Homo sapiens, Harmonizome dataset HPO Gene-Disease Associations

Impaired ability to absorb one or more nutrients from the intestine. (Human Phenotype Ontology, HP_0002024)

Link: http://compbio.charite.de/hpoweb/showterm?id=HP:0002024
Set type: phenotype
Association: gene-phenotype associations by mapping disease genes to disease phenotypes
Measurement: association by data aggregation

Genes (191):
RAG1, ADA, NBN, LCT, MSH2, IGHM, CD81, AKR1D1, HPGD, MT-ND6, RECQL4, GLA, OCRL, MT-TW, CR2, ABCB11, WRAP53, ANTXR2, TYMP, WFS1, PEX10, IRF5, PEX5, CFTR, VPS13A,
MT-ND5, MT-TQ, IL2RG, MT-ND1, DCTN4, SPINK5, ATP7A, MT-CO2, RFX6, MT-CO1, PEX11B, MT-CO3, AGA, MT-TL1, AVP, GTF2IRD1, APC, CYBA, MT-TS2, NFKB2, CTNS, POLG, RTEL1, PMS2, MS4A1,
CD79B, RFC2, PMS1, EPCAM, LRRC8A, TCF3, CCN2, TNFRSF13C, PEX1, LPIN2, IL12RB2, F5, PIK3R1, SLC39A4, GTF2I, CTC1, EPHX1, NOP10, UBR1, CLIP2, KMT2D, CYBB, SI, MSH6, BLNK,
CHD7, PEX3, SLCO2A1, JAK2, NCF2, IL7R, LRRFIP2, LIMK1, PEX13, MT-ND4, KRAS, TINF2, ELN, COX4I2, PCSK1, NCF4, PEX2, IL10, CYP7B1, MLH3, AMACR, PKP1, ARX, PRKCD, MYO5B,
PEX6, USB1, TNFSF12, IGLL1, MT-TF, LIPA, NOD2, MTTP, ICOS, VIPAS39, DNASE1L3, TJP2, MT-TS1, CAV1, STX3, TERC, PEX19, PIK3CA, CD79A, DKC1, RAG2, STAT4, NHP2, MCM6, CBLIF,
LBR, LRBA, AK2, DNMT3B, RFX5, HLA-B, VPS33B, ZBTB24, CIITA, SLC6A19, CD19, TNFRSF13B, PEX16, PEX26, PNLIP, BTK, NCF1, PEX14, SLC46A1, IDUA, SBDS, CCR6, BAZ1B, NSUN2, TLR4,
HLA-DRB1, CCBE1, IL23R, CISD2, MLH1, MPI, C4A, FAT4, RMRP, RFXAP, TGFB1, AIRE, HSD3B7, PRSS1, ABCB4, STX1A, DCLRE1C, TBL2, SLC10A2, MEFV, RFXANK, TNXB, SAR1B, CTNNB1, LIG4,
SRCAP, MYD88, SLC2A2, MT-TK, SPINK1, HBB, ATP8B1, TGFBR2, BMPR1A, BAAT, MT-TE, MT-TH, TERT, APOB, PEX12, CYP27A1
